AMSACRINE HYDROCHLORIDE
Homo sapiens, DGIdb

Targets (10):
- KCNH2 (potassium voltage-gated channel subfamily H member 2): DTC
- AR (androgen receptor): DTC
- GFER (growth factor, augmenter of liver regeneration): DTC
- RAD54L (RAD54 like): DTC
- MAPT (microtubule associated protein tau): DTC
- GMNN (geminin DNA replication inhibitor): DTC
- RAD52 (RAD52 DNA repair protein): DTC
- MPHOSPH8 (M-phase phosphoprotein 8): DTC
- EHMT2 (euchromatic histone lysine methyltransferase 2): DTC
- IDH1 (isocitrate dehydrogenase (NADP(+)) 1): DTC
